Organism: Homo sapiens
Source: miEAA, miRTarBase mature

microRNAs (1):
hsa-miR-142-3p

microRNA set: PCDHB14
